# carbamoyl phosphate biosynthetic process

Organism: Candida tropicalis MYA-3404
Source: Gene Ontology annotations
Aspect: biological process
Evidence codes: IEA electronic annotation

The chemical reactions and pathways resulting in the formation of carbamoyl phosphate, an intermediate in the urea cycle and other nitrogen compound metabolic pathways.

Genes annotated directly (1):
- CPA1 (carbamoyl-phosphate synthase (glutamine-hydrolyzing)): acts upstream of or within, IEA

Identifier: GO:0070409
Synonyms: carbamoyl phosphate anabolism; carbamoyl phosphate biosynthesis; carbamoyl phosphate formation; carbamoyl phosphate synthesis; carbamyl phosphate biosynthetic process
Parent terms: is a carbamoyl phosphate metabolic process; is a organophosphate biosynthetic process
